# IgG binding

Organism: Mus musculus
Source: Gene Ontology annotations
Aspect: molecular function
Evidence codes: IBA biological aspect of ancestor; IDA direct assay; IEA electronic annotation; IMP mutant phenotype; ISO sequence orthology

Binding to an immunoglobulin of an IgG isotype.

Genes annotated directly (11):
- C1qa (complement component 1, q subcomponent, alpha polypeptide): contributes to, ISO | enables, IEA; ISO
- C1qb (complement component 1, q subcomponent, beta polypeptide): contributes to, ISO | enables, ISO
- C1qc (complement component 1, q subcomponent, C chain): contributes to, ISO | enables, IEA; ISO
- Fcer1g (Fc receptor, IgE, high affinity I, gamma polypeptide): enables, IMP PMID:14643301
- Fcgr1 (Fc receptor, IgG, high affinity I): enables, IMP PMID:11911823; IMP PMID:11911824; IDA PMID:9551950; IBA
- Fcgr2b (Fc receptor, IgG, low affinity IIb): enables, IDA PMID:9551950; IBA; ISO
- Fcgr3 (Fc receptor, IgG, low affinity III): enables, IMP PMID:9743367; IMP PMID:9834201; IBA
- Fcgrt (Fc fragment of IgG receptor and transporter): enables, ISO
- Pip (prolactin induced protein): enables, ISO
- Sval2 (seminal vesicle antigen-like 2): enables, ISO
- Umod (uromodulin): enables, IEA; ISO

Identifier: GO:0019864
Parent terms: is a immunoglobulin binding
